Organism: Homo sapiens
Source: Enrichr library DisGeNET
Set type: genes associated with a disease
Resource: https://www.disgenet.org

Genes (40):
- ABCB6 (ATP binding cassette subfamily B member 6 (LAN blood group))
- ACD (ACD shelterin complex subunit and telomerase recruitment factor)
- BAP1 (BRCA1 associated deubiquitinase 1)
- BNC2 (basonuclin zinc finger protein 2)
- BRAF (B-Raf proto-oncogene, serine/threonine kinase)
- CDK4 (cyclin dependent kinase 4)
- CDKN2A (cyclin dependent kinase inhibitor 2A)
- CDKN2B (cyclin dependent kinase inhibitor 2B)
- CDKN2D (cyclin dependent kinase inhibitor 2D)
- DDB2 (damage specific DNA binding protein 2)
- EIF6 (eukaryotic translation initiation factor 6)
- ERCC2 (ERCC excision repair 2, TFIIH core complex helicase subunit)
- ERCC3 (ERCC excision repair 3, TFIIH core complex helicase subunit)
- ERCC4 (ERCC excision repair 4, endonuclease catalytic subunit)
- ERCC5 (ERCC excision repair 5, endonuclease)
- ERCC6 (ERCC excision repair 6, chromatin remodeling factor)
- ERCC8 (ERCC excision repair 8, CSA ubiquitin ligase complex subunit)
- FANCA (FA complementation group A)
- GPR143 (G protein-coupled receptor 143)
- HPS1 (HPS1 biogenesis of lysosomal organelles complex 3 subunit 1)
- IRF4 (interferon regulatory factor 4)
- MAP3K7 (mitogen-activated protein kinase kinase kinase 7)
- MC1R (melanocortin 1 receptor)
- MGMT (O-6-methylguanine-DNA methyltransferase)
- MITF (melanocyte inducing transcription factor)
- NF1 (neurofibromin 1)
- OCA2 (OCA2 melanosomal transmembrane protein)
- POT1 (protection of telomeres 1)
- PPP1CB (protein phosphatase 1 catalytic subunit beta)
- PRKAR1A (protein kinase cAMP-dependent type I regulatory subunit alpha)
- PTPN11 (protein tyrosine phosphatase non-receptor type 11)
- RAF1 (Raf-1 proto-oncogene, serine/threonine kinase)
- TERF2IP (TERF2 interacting protein)
- TERT (telomerase reverse transcriptase)
- TP63 (tumor protein p63)
- TYR (tyrosinase)
- TYRP1 (tyrosinase related protein 1)
- UVSSA (UV stimulated scaffold protein A)
- XPA (XPA, DNA damage recognition and repair factor)
- XPC (XPC complex subunit, DNA damage recognition and repair factor)

Gene list: Freckles
